Organism: Macaca mulatta
Source: Gene Ontology annotations
Aspect: molecular function
Evidence codes: IEA electronic annotation

Genes annotated directly (1):
- CFDP1 (craniofacial development protein 1): enables, IEA

GO term: satellite DNA binding
Binding to satellite DNA, the many tandem repeats (identical or related) of a short basic repeating unit; many have a base composition or other property different from the genome average that allows them to be separated from the bulk (main band) genomic DNA.
Identifier: GO:0003696
Parent terms: is a sequence-specific double-stranded DNA binding
